negative regulation of non-canonical NF-kappaB signal transduction
Danio rerio, Gene Ontology annotations

Any process that stops, prevents or reduces the frequency, rate or extent of non-canonical NF-kappaB signaling cascade.

Identifier: GO:1901223
Synonyms: down regulation of NIK/NF-kappaB cascade; down regulation of non-canonical NF-KB signaling; down regulation of noncanonical NF-kappaB signaling; down regulation of noncanonical nuclear factor kappaB (NF-kappaB) pathway; down-regulation of NIK/NF-kappaB cascade; down-regulation of non-canonical NF-KB signaling
Parent terms: is a regulation of non-canonical NF-kappaB signal transduction; is a negative regulation of intracellular signal transduction
Regulates: negatively regulates non-canonical NF-kappaB signal transduction
Aspect: biological process
Evidence codes: IBA biological aspect of ancestor; IMP mutant phenotype

Genes annotated directly (2):
- uacaa (uveal autoantigen with coiled-coil domains and ankyrin repeats a): involved in, IBA
- tnfaip3 (tumor necrosis factor, alpha-induced protein 3): acts upstream of or within, IMP PMID:33154446
